# Chromosome 20

Organism: Homo sapiens
Source: miEAA, miRBase Chromosomes precursor

microRNAs (48):
hsa-mir-1-1, hsa-mir-103a-2, hsa-mir-103b-2, hsa-mir-12122, hsa-mir-124-3, hsa-mir-1257, hsa-mir-1289-1, hsa-mir-1292, hsa-mir-1302-5, hsa-mir-133a-2, hsa-mir-1825, hsa-mir-1914, hsa-mir-296, hsa-mir-298, hsa-mir-3192, hsa-mir-3193, hsa-mir-3194, hsa-mir-3195, hsa-mir-3196, hsa-mir-3616, hsa-mir-3617, hsa-mir-3646, hsa-mir-4325, hsa-mir-4326, hsa-mir-4533,
hsa-mir-4755, hsa-mir-4756, hsa-mir-4758, hsa-mir-499a, hsa-mir-499b, hsa-mir-548ag-2, hsa-mir-548o-2, hsa-mir-644a, hsa-mir-645, hsa-mir-646, hsa-mir-647, hsa-mir-663a, hsa-mir-6812, hsa-mir-6813, hsa-mir-6869, hsa-mir-6870, hsa-mir-6871, hsa-mir-8062, hsa-mir-941-1, hsa-mir-941-2, hsa-mir-941-3, hsa-mir-941-4, hsa-mir-941-5
